# Clomipramine

Organism: Homo sapiens
Source: Harmonizome dataset HMDB Metabolites of Enzymes
Set type: metabolite
Association: protein-metabolite associations by manual literature curation
Measurement: association by literature curation

A dibenzoazepine that is 10,11-dihydro-5H-dibenzo[b,f]azepine which is substituted by chlorine at position 3 and in which the hydrogen attached to the nitrogen is replaced by a 3-(dimethylamino)propyl group. One of the more sedating tricyclic antidepressants, it is used as the hydrochloride salt for the treatment of depression as well as obsessive-compulsive disorder and phobias. (Chemical Entities of Biological Interest Ontology, CHEBI_47780)

Genes (11):
- CYP2C19 (cytochrome P450 family 2 subfamily C member 19)
- SLC6A2 (solute carrier family 6 member 2)
- CYP2D6 (cytochrome P450 family 2 subfamily D member 6 (gene/pseudogene))
- CYP1A2 (cytochrome P450 family 1 subfamily A member 2)
- HTR2C (5-hydroxytryptamine receptor 2C)
- GSTP1 (glutathione S-transferase pi 1)
- HTR2B (5-hydroxytryptamine receptor 2B)
- ABCB1 (ATP binding cassette subfamily B member 1)
- CYP3A4 (cytochrome P450 family 3 subfamily A member 4)
- SLC6A4 (solute carrier family 6 member 4)
- HTR2A (5-hydroxytryptamine receptor 2A)

Link: http://www.hmdb.ca/metabolites/HMDB15372
